Organism: Homo sapiens
Source: Probes & Drugs

Targets (8):
- USP7 (ubiquitin specific peptidase 7): biochemical pActivity 4.85
- REP: biochemical pActivity 5.24
- PPARG (peroxisome proliferator activated receptor gamma): antagonist; biochemical pActivity 6.9; drug target
- USP2 (ubiquitin specific peptidase 2): biochemical pActivity 4.66
- MBOAT4 (membrane bound ghrelin O-acyltransferase MBOAT4): biochemical pActivity 5.22; cellular pActivity 4.93
- STAT3 (signal transducer and activator of transcription 3): cellular pActivity 5.62
- IKBKB (inhibitor of nuclear factor kappa B kinase subunit beta): inhibitor; drug target
- NFE2L2 (NFE2 like bZIP transcription factor 2): cellular pActivity 7.22

Compound: bardoxolone methyl
